# Leukemia, Myeloid

Organism: Homo sapiens
Source: miEAA, HMDD precursor

microRNAs (25):
- hsa-mir-17
- hsa-mir-125b-2
- hsa-mir-210
- hsa-mir-449b
- hsa-mir-138-2
- hsa-mir-23a
- hsa-mir-20a
- hsa-mir-125b-1
- hsa-mir-139
- hsa-mir-150
- hsa-mir-27b
- hsa-mir-32
- hsa-mir-92a-2
- hsa-mir-130b
- hsa-mir-92a-1
- hsa-mir-18a
- hsa-mir-486-1
- hsa-mir-138-1
- hsa-mir-188
- hsa-mir-19b-1
- hsa-mir-34c
- hsa-mir-19a
- hsa-mir-19b-2
- hsa-mir-21
- hsa-mir-130a
